Phenotype: decreased glutathione disulfide oxidoreductase activity
Species: Schizosaccharomyces pombe
Database: PomBase single-locus phenotype annotations
Description: A molecular function phenotype in which the observed rate of a glutathione disulfide oxidoreductase activity is decreased.
Identifier: FYPO:0003964
Synonyms: reduced glutathione disulfide oxidoreductase activity
Parent terms: is a decreased catalytic activity; is a abnormal glutathione disulfide oxidoreductase activity

Genes whose perturbation gives this phenotype (3):
- atf1 (Atf-CREB family transcription factor Atf1): atf1delta (deletion, Enzyme assay data) PMID:14503856
- grx1 (glutaredoxin Grx1): grx1delta (deletion, Enzyme assay data) PMID:15358115
- wis1 (mitogen-activated protein kinase kinase Wis1): wis1delta (deletion, Enzyme assay data) PMID:14503856
